ORC3 (Saccharomyces cerevisiae): relations recorded in curated interaction databases

ORC3 interacts with CCR4 (BioGRID) [PMID 29158339]; CDC21 (IntAct) [PMID 23851460]; CDC6 (IntAct/BioGRID) [PMID 18647841, 22405012, 23851460, 26456755, 28191893]; CDC7 (BioGRID) [PMID 16547092]; CHL1 (BioGRID) [PMID 20980819]; DBF4 (BioGRID) [PMID 12441400, 16547092]; FKH2 (BioGRID) [PMID 22265405]; HAT1 (IntAct/BioGRID) [PMID 16554755, 17880717]; MCM10 (BioGRID) [PMID 26719337]; MCM2 (IntAct/BioGRID) [PMID 9407030, 23603117, 23851460]; MCM3 (IntAct) [PMID 23851460]; MCM5 (IntAct) [PMID 23851460]; MCM6 (IntAct) [PMID 23851460]; MCM7 (IntAct) [PMID 23851460]; ORC1 (IntAct/BioGRID) [PMID 7585959, 11805826, 12110181, 16429126, 16547092, 16554755 and 9 more]; ORC2 (IntAct/BioGRID) [PMID 8657159, 11805826, 16429126, 16547092, 16554755, 17825065 and 7 more]; ORC4 (IntAct/BioGRID) [PMID 16429126, 16547092, 16554755, 17825065, 17880717, 18647841 and 2 more]; ORC5 (IntAct/BioGRID) [PMID 16429126, 16547092, 16554755, 17825065, 17880717, 18647841 and 3 more]; ORC6 (IntAct/BioGRID) [PMID 16429126, 16547092, 16554755, 17825065, 17880717, 18006685 and 4 more]; PAB1 (IntAct) [PMID 16429126]; SPP1 (BioGRID) [PMID 18845545].
ORC3 is in a complex with ORC1 (IntAct) [PMID 14681455]; ORC2 (IntAct) [PMID 14681455]; ORC4 (IntAct) [PMID 14681455]; ORC5 (IntAct) [PMID 14681455]; ORC6 (IntAct) [PMID 14681455].